Organism: Mus musculus
Source: Alliance of Genome Resources disease annotations
Evidence codes: TAS traceable author statement

Associated genes (1):
- Inhba (inhibin beta-A): implicated, TAS (Inhba<em2Iimcb>)

Further genes annotated to more specific terms (83):
Vegfa, Cc2d2a, Ep300, Nos3, Rxra, Aldh1a2, Msx2, Pitx2, Dll3, Cep290, Igfbp5, Add1, Kit, Gata4, Hmgn2, Scnn1a, Slc6a4, Pax3, Igf1r, Sod2, Ptger1, Igf1, Nup133, Tmem216, Col1a1,
Gata6, Nup107, Tmem67, Tnf, Eln, Ptgir, Lrp2, hpld, Aldh18a1, Lrp1, Atp7a, Slit2, Cbl, Igfbp3, Nkx2-1, Wdr4, Scnn1b, Notch3, Slit3, Alx4, Ndst1, Kif14, Nr2f2, Sftpa1, Col3a1,
Igf2, Ace, Frem1, Rpgrip1l, Sftpb, Wdr73, Osgep, Trp53rka, Tgfb1, Yrdc, Vangl1, Agtr2, Myod1, Myrf, Wt1, Nos2, Tprkb, Gon7, Mks1, Tmem107, Pdgfra, Zfpm2, Bmp4, Sod1, Lcn2,
b2b1528Clo, Trp53rkb, Kif7, Lage3, Sox7, Htr2a, Pls3, Zbtb16

Disease: prolapse of female genital organ
A female reproductive system disease that is characterized by the descent of one or more of the pelvic structures (bladder, uterus, vagina) from the normal anatomic location toward or through the vaginal opening.
Identifier: DOID:1284
Parent terms: is a female reproductive system disease
Child terms with annotated genes: enterocele (83)
